Organism: Rattus norvegicus
Source: miEAA, GO Annotations indirect mature

microRNAs (1):
rno-miR-29b-3p

microRNA set: DNA (cytosine-5-)-methyltransferase activity, acting on CpG substrates (GO:0051718)
